Organism: Xenopus tropicalis
Source: Alliance of Genome Resources disease annotations
Evidence codes: IEA electronic annotation

Associated genes (1):
- bub1b (BUB1B, mitotic checkpoint serine/threonine kinase): marker via orthology, IEA based on BUB1B (Hsa)

Disease: tongue carcinoma
A tongue cancer that derives from epithelial cells that cover the surface of the tongue.
Identifier: DOID:0080641
Parent terms: is a carcinoma; is a tongue cancer
